# NCI-H1975

Organism: Homo sapiens
Source: Harmonizome dataset Klijn et al., Nat. Biotechnol., 2015 Cell Line Gene Expression Profiles
Set type: cell line
Association: gene-cell line associations by differential expression of gene across cell lines
Measurement: gene expression by RNA-seq

High expression (600):
ZNF880, THOC5, ZNF841, PES1, TRMT1, RRS1, CILP2, LIAT1, PPP2R1A, GATAD2A, NF2, WNT9A, ZNF616, ASCC2, ZNF525, PRPF31, ECSIT, ZNF432, ZNF85, ZNF815P, SHPK, ELOF1, RTCB, DPP9, ZNF562,
TBL2, STRIP2, CDC37, CLCF1, SNAI1, CCS, TMED1, ZNF544, PLPPR2, VPS9D1-AS1, ZNF530, NRDE2, SCAMP4, DPP9-AS1, HMOX2, ZNF578, THOP1, RRP12, ZNF114, QTRT1, PPAN, ZNF426, MYBBP1A, YWHAH, GTF2F1,
NDUFV1, MORC2, ZSCAN22, MIR1181, ZNF702P, GAS6-AS1, RAP1GAP2, DDX56, HSPBP1, FBXW9, WDR97, C11orf24, DUS3L, MAU2, LRFN4, ZNF814, ACTN1, PITPNM1, EPN1, ASL, ZNF611, ZNF274, ZNF649, L3HYPDH, KRI1,
SLC26A6, NACC1, TRPV1, RDH13, RCE1, DHRS2, ZNF845, ZNF551, PPAN-P2RY11, GCDH, ANKRD13A, IL11, ZNF329, FARSA, UHRF1, MIPEPP3, METTL1, DPP3, KDM2A, ZNF480, CEP250, TRMT61A, ALKBH8, ZNF701, VTI1B,
CLUH, ZNF468, ABHD5, A1BG-AS1, PVR, LENG1, PVT1, UBA6, TAGLN2, TRIM28, ZNF714, TNPO2, GPN1, KIAA0586, EIF3G, ZNF317, ZNF350, TSR1, IFRD2, CYB5D1, PPP1R12C, ZNF266, HSPB6, ELAC2, RAVER1,
CARM1, MTHFD1, ZNF761, CNTROB, ZDHHC24, MYH16, ZNF154, POMT2, DAPK3, VAC14, ATP13A1, AFAP1-AS1, RABGEF1, DNAH2, TUBB3, ATG101, RPS6KB2, CCDC124, ZC3H14, CTU2, TTLL12, ZNF600, ZNF320, CACTIN, MRPL11,
TBL3, GPAT2, MAVS, SNORA67, ZFP90, ZNF239, PPM1G, TRIM6, PLTP, PCDHB13, ADISSP, SENP3-EIF4A1, GEMIN4, ZFYVE26, PFAS, U2AF2, ALOXE3, LOC100131691, EIF2S1, MIR1292, YJU2, NOP56, MYBL1, EIF4A1, SPECC1,
SEC14L2, PITPNB, ABCF2, IMP4, CTNS, RBM25, THBS3, ZNF586, HMOX1, DPH1, ERVK3-1, PCNX1, SSPOP, TRMT5, CRISPLD2, CDC42EP1, RRP9, URGCP-MRPS24, MON1A, PPP6R1, SLC13A3, DDX24, AHSA1, TYK2, ZNF83,
CHTF18, BCL6B, PRKAR1B, FHOD1, ZNF93, ENTPD3, GET3, SHANK3, MIR324, MRPS24, L3MBTL2, ZNF610, ZNF160, AURKB, TIMM22, ZNF234, SNW1, ZNF584, PELI3, BBS1, MYH9, MRM3, CEP128, VPS9D1, SFMBT1,
NCLN, DRG2, NBPF15, ATRIP, ZNF121, ITGA5, TPM4, PPP1CA, DHX38, COL7A1, BMS1, TAB3, GNA11, MLLT1, SELENOM, FDX2, SLC27A4, VPS16, SMC1B, PDLIM7, PALS1, TNC, MAP2K2, ATG12, MYLK2,
LAMB3, FTCD, PQBP1, ELOVL6, PELP1, ZNF431, RAD23A, GLS, ARTN, TTC8, KEAP1, ZNF732, DCAF4, SERPINE1, ZNF681, CD320, ZNF587B, ZNF625-ZNF20, ARAF, TTPAL, RBM28, PRPS1, TP53I3, CENPT, PBX4,
LOC100506544, TIMM29, IMPDH2, MARK3, SLC10A3, PSMF1, XRCC3, TGFBI, SH2D3A, ZNF28, RPSA2, IFT56, AFG2A, GPATCH4, TRIM6-TRIM34, ZNF91, CSF1R, MICOS13, RPL10, SYCE2, SIPA1L1, TAGLN, PIGL, SMURF1, TANGO6,
ZNF813, P2RX5-TAX1BP3, LAS1L, C1QTNF6, MRPL4, CACTIN-AS1, PUS7L, SCART1, PTPRS, ZFR2, ZNF738, ZNF561, C4A, ZNF493, MGA, ZNF726, PTPN23, DHRS7, ZNF343, ZNF808, LIMK1, SAMD15, SGTA, CDH3, C4B,
C4B_2, STK32C, WRAP53, GPER1, ZNF100, SNAPC4, LIPA, VCAN, AIP, TMEM43, MPP1, MYADM, DNMT1, UPP1, ZNF765, TPM3P9, PNPLA6, ZNF833P, ATG9B, IMPDH1, NUDCD3, REXO1, VAC14-AS1, SPRYD3, APBA3,
IPO4, PLIN3, STK17A, ZNF559-ZNF177, SRR, PGM2L1, ZNF283, NEURL4, GADD45GIP1, MIER2, SMARCA4, COLGALT1, ZNF506, LOC100506321, SBDS, EPG5, WDR13, KIAA0753, PRKCSH, SCO1, SLC5A4, RAD9A, HAUS7, LPCAT1, ZNF134,
WDR4, RPL41, PPARD, CSNK1G2, CEP164, NTN1, NOLC1, CHLSN, STX10, YIPF2, NOL6, EIF3B, TMED8, TUBA4A, MYH15, TRAPPC1, KIF3C, CFAP45, ANGPTL4, ARHGEF18, CTNNBL1, AP1B1, ZNF497, TTI1, MEPCE,
AFG3L1P, FSTL3, RANGAP1, POTEI, METTL16, SBNO2, GINS3, SLC22A4, TMEM158, NRBP1, SLC4A1AP, MZF1, CNOT3, RNASEH2A, ACSL4, COL27A1, CCM2, EIF4H, ABCB8, SEMA7A, OVCA2, POP7, GATB, DKC1, KRT7,
TSLIG3A, DNAAF5, COX10, LINC02693, AGAP2-AS1, ZNF876P, ZNF177, PIGG, PPRC1, ENG, FER1L4, CLPP, PRSS53, POTEJ, POLD4, ERCC6, EIF5A, LTO1, ZNF836, AHNAK2, PYGL, TSR3, NDEL1, ACADVL, ABCC10,
ADORA2B, LOC644936, NSFL1C, FASTK, GALNT10, PDCD11, DNAJC2, PFDN2, SLF2, WDR74, GPS2, TRIM54, TRIR, ABCA1, SFI1, RABL2B, ESS2, STXBP2, ALDH1B1, MICAL3, NOP9, PRSS23, PSMD2, ATP10D, GPX4,
STK35, DYNC1H1, CD274, PRPF4, DHX33, MEIOB, TNNT1, MSN, FAHD2CP, DDRGK1, ACOX2, SAP30L-AS1, MRPL32, SMTN, P2RX6, SLC39A3, COL5A1, LMNB2, GAS2L1, NABP1, PALS2, LZTR1, SENP3, HSPB1, JCAD,
DGKD, RPL28, ATR, CHURC1-FNTB, FLNA, APLN, MCM8, MIR1204, AP3S1, URGCP, AATF, BRIP1, RDH11, LMCD1, UBE2F-SCLY, PRECSIT, ZNF430, LINC01176, EXOSC2, TACO1, CENPBD2P, PRKAB2, TELO2, ACD, HOMER2,
RASAL2, ZC3H18, PROCR, MSTO1, MINK1, DLGAP4, TIMM44, TARS2, ZNF550, AMH, ZDHHC16, HARS1, TAX1BP3, TRUB2, NOS3, NSUN5, PITPNM3, HHIPL2, MALSU1, SH3KBP1, ANKRD19P, BCCIP, POLR1A, TRIP10, BTBD2,
PLEKHG4, HIBADH, BCL3, BMS1P20, PEG10, LRRC8E, MRPS2, EMC6, MAP4, FTSJ1, LILRB3, ADGRE5, DOHH, FLII, XRCC2, ZNF614, MBOAT7, ZNF304, MBD3, CALHM2, ZNF558, ALS2CL, CDK2AP2, TASP1, DUSP18,
BCS1L, GNB1L, FBF1, BACE1-AS, TOM1, LOX, TMEM134, SMCR8, MYL9, ZNF559, FAM227A, FAHD1, MTMR3, ZNF571-AS1, CARD10, CCNQ, ZYX, ZNF324B, PRPS2, FARS2, PRICKLE2, ZNF440, POLDIP2, SIRT6, CYP1B1

Low expression (960):
MED29, PHF20L1, COQ8B, ZNF780A, MIR4750, TRAM2-AS1, STK24, MZT1, PRKAB1, FOXK2, RAB4B-EGLN2, GSK3A, ZNF517, STK26, LGALS4, ALG5, RCBTB1, TRIM62, UTP14C, DEDD2, EGLN2, ECH1, GPR137B, DMAC2, UQCRFS1,
ARMC7, HDDC3, SNORA31, N4BP2L1, C19orf47, PRICKLE4, PAN3, INTS6, LOC100130027, VPS26C, MIR641, SIM2, SLC48A1, TMLHE, RNF10, VPS36, HP11026, NHLRC3, EID2, DHRS12, TOB1-AS1, RPS19, RAB4B, SUPT5H, N4BP2L2,
RBM10, SYNC, MIA-RAB4B, TBC1D17, SPCS2, INTS6-AS1, AK9, POLR1D, LOC100507564, ZNF574, ZNF16, CCDC30, ZNF526, FABP3, ALG11, RPS16, TM2D1, MED4, USP50, RNF138P1, SNORA20, DUSP28, SERTAD3, ASB7, PAF1,
KRAS, RWDD2A, LNX1, NUS1, HNRNPUL1, ACTMAP, AKIRIN1, PPP1R21, TMEM50B, SLC17A5, SPPL3, PIGP, MARK4, RHCE, FRS3, RBBP4, PIBF1, FARP1, BTF3L4, BTBD9, MIR4742, ATP1A3, SCAF8, CDADC1, TMEM150C,
MCUR1, PAN3-AS1, TMEM170B, ADAM22, ZFTRAF1, SLC71A1, ALKBH6, COG3, OVOL3, H2AC12, LSM14A, AKT2, MPIG6B, MIR573, ANKS1B, TDRD3, RNPEPL1, RPL21, SLC44A4, SPRYD7, SMIM8, SNORD18C, ECT2L, GPALPP1, LINC01144,
LOC100132272, ZBTB14, BEX3, SLC1A1, TRIM13, APOM, ETFRF1, MIR4271, FBXL17, KCNRG, TMEM68, RORA, CCDC61, TBC1D15, SVBP, CKAP2, CRYZL1, LMBRD1, ROCK1P1, NAB1, PAX6, MMUT, SCYL3, POMP, NPB,
DLEU2, MCCD1, ATP5PO, INAFM1, ESD, CHN2, SNORA71E, CRELD1, BORA, CEPT1, PHF13, PRO0611, ADIPOR1, MAP2K5, CCDC97, CELA2B, ZDHHC21, UBALD2, ERF, CEP76, TEKT4P2, VPS28, HOXB7, RWDD3, RNF170,
CASP9, USPL1, EBAG9, MEGF8, ZNF34, C3orf62, SLC46A3, KMT5A, DGAT1, AMPD1, FAR2, H2BC7, TMEM50A, ISCU, BRWD1, PAIP2, DIS3, MIR761, PAXBP1-AS1, RFX3, DRAM2, PTOV1-AS1, DTNBP1, ZNF780B, APPL2,
COG6, NRN1L, CHRAC1, MTSS1, PTPN7, GMDS-DT, FAM184A, FAABTP, TMEM183A, ABHD13, TIMM50, MASP2, LRRC24, N4BP2L2-IT2, NRL, RFNG, TTC41P, MTRF1, BTBD18, ZNF691, NR2C1, HINT2, TRAPPC9, HINT3, EXOSC8,
CLHC1, ANKRD46, LOC145837, PROSER1, TM7SF3, NAA16, LOC100134368, WBP4, LOC100287896, AGPAT3, RBM45, RNF38, ERCC1, SERPINE3, ZNF696, MIR600, CLUL1, CYRIB, THSD1P1, PDS5B, RAB28, NUDT19, KBTBD6, REEP1, PCYT2,
KBTBD7, COL2A1, PLCL2, TM7SF2, ATP5PF, SBSPON, SDHAF1, RCCD1, RGS9BP, C1orf50, TCEA1, KYAT3, DEPDC4, RFXAP, VPS54, ETAA1, MAD2L1BP, TNFSF4, LINC00938, LOC100652972, SUCLA2, KPNA5, ZSCAN21, RNF5, PELI2,
FAM227B, VASP, EML2, TIGD5, SAMD4B, MTRF1L, ZNF620, LEMD2, DNAI4, AKTIP, NAPG, GSR, LIG4, LRRC39, C8orf82, VMA21, TMEM183BP, ARL6IP4, MED28, KDM4A-AS1, SLC45A4, EFL1, HNF1A, VWA8, PXMP2,
MOB4, BRD10, LOC643770, AGO4, ZBTB22, EMC2, ZNF619, IRAK1BP1, RSPH4A, MTIF3, RIMKLA, ITM2B, MIR1279, USP46-DT, LOC390806, PTP4A2, LOC100506379, TSPAN7, FEZ1, SAMD12, AK3, FIRRM, HECA, RNASEH2B, KIAA1328,
SPEN-AS1, COLGALT2, THAP9, LOC143666, PRH1, LOC283693, FAM8A1, MDM2, CRYZ, ARL8A, TPT1, RAB26, MTHFR, DBP, ASPSCR1, ADCY10, TPT1-AS1, BBC3, MARCHF9, MALINC1, TESK2, SESN1, MIF4GD, SHKBP1, LOC642361,
CIC, TMEM160, COX6B1, UBL3, PDCD7, SPRING1, SERAC1, SUPT20H, CBX3P2, MARCHF7, ANAPC10, B3GAT2, LOC100130746, KCNAB1, CNOT11, CYB5R5, LOC100129361, NFKBIE, YTHDF2, CCER2, DYRK1A, ELOA-AS1, KHDRBS1, MAF1, RANBP9,
CNTF, PHF3, PPM1B, METTL23, PPP3R1, RNF5P1, UBA2, MED21, COX7A2, MED30, GABPB1-IT1, EIF4G3, ARFGEF3, CMAS, TMEM106C, RPAP3, RPPH1, RAD21-AS1, TM2D3, TLNRD1, TMEM59, CEP83-DT, USP30, EPB41L4A, FLJ13224,
WNT5B, ERO1B, GRIK1, LIN7B, PRPSAP1, ZXDB, RNF208, ZNF644, MEF2A, UFM1, ELF2, TMBIM4, ARL1, LRRC28, AKAP11, NPHP3-AS1, SNRNP35, PGBD1, RPS11, CBX4, KCNQ4, NSG1, GTF3A, ZNF385C, SLC7A1,
YBX1, AIRIM, LOC100507316, SNORD103B, RAD21, SETDB2, ZBTB34, CCDC81, FLOT1, LRCH1, ITPKC, MIR939, NAALAD2, HMGB1, LRRC37A6P, GABPA, SUDS3, IL10RB-DT, PIK3R1, ETNK1, INPP5B, LOC389765, ZNF792, SPAST, FOXJ3,
TMEM63B, KLHL27, SENP8, FBXO46, PDZD4, TIGD3, PGD, TMEM219, SNORD103A, S100PBP, UBE2J1, SLC25A33, CAMTA1, TRAF3IP2-AS1, LRRC75A, CREBRF, HES6, AMZ2P1, CAAP1, TOB1, SERPINE2, TMEM81, MLANA, TLCD4-RWDD3, MRPS31,
DMAP1, PIANP, DCAF11, TMEM41B, RTCA-AS1, VAPA, STK40, C2orf68, EFCAB7, FIG4, SMAP1, IFT25, ZNF7, LINC00641, LNX2, TMEM80, LIPT2, MIEN1, SNORD42B, PAIP1, LEMD3, NTAQ1, IFT52, TMEM116, ZNF507,
KANSL2, B3GNT2, ZMYM4, OPA3, APAF1, BACH1, ANKRD36BP1, SOS1-IT1, CCDC28A, C3orf49, OARD1, HNRNPA1L2, SNORD35B, EAF2, UBE2B, CCDC146, SNUPN, SCAPER, ADCK5, YTHDF3, PHC1, ABCA5, PXYLP1, RIC8B, GLI4,
GUSBP15, ZNF250, PRKD2, SAP30L, ZFAT-AS1, ACAT2, TTLL13, ZBTB39, LRRN4CL, AKR7L, ZKSCAN4, GDAP2, CAB39L, SENP6, CACNA1G, ZNF821, POU2F2, IQCH-AS1, HSF2, LOC643072, MAP3K10, AGER, ORC4, GDPGP1, SFT2D3,
LINC01963, PSMC4, LOC400099, WDSUB1, NNT-AS1, SMIM19, WTAP, CRY1, PRMT6, FICD, MMAA, PKDREJ, ANKRA2, RAMAC, WDR38, PIAS1, LOC730081, SMDT1, ARIH1, RNF103, ACTR6, C9orf72, TZMP1, KPNA3, NSMCE4A,
LYSMD4, MIR1178, DLEU2L, UBE2D3, NSMCE2, FOXH1, WBP1, LRRC57, FRAT1, AMY2B, ING4, PCBP1-AS1, ZNF181, GPR160, RNFT2, ZNF189, SAMTOR, LOC100506922, TMEM161B-DT, PAFAH1B3, FAM229A, PPP1R15B, PDE8B, CDC42, ACBD6,
LINC00652, PEX7, MIR3682, SLC25A30, MAFG-AS1, TET2, DENND4C, GNMT, HOXB3, KIF13B, TIPRL, MIR4469, SNORD102, TMEM179B, C1D, TMED2, RNF139, HMGN1, AXDND1, SNHG11, LOC100506753, COX5A, SPPL2A, LOC100293704, PDIK1L,
CCDC152, SLC25A34, SNIP1, OMA1, USF2, CBX8, CGREF1, KCTD18, TEN1, STAU2, TBCCD1, HTR7P1, RMND5B, NUDT4, POLR2I, MORF4L1, HACE1, RRAGC, ZNF664-FAM101A, ZMYM5, SNX1, TRAF6, SNORD32A, NATD1, H4C3,
CDK19, UBE2K, TCF4, BORCS7, GGACT, USP12, NAIF1, TRDMT1, FAM217B, CUL4A, SNORD38A, TSSK3, LINC00339, LRRC37A2, ARID2, ARID3A, LOC100506023, RB1, RNF39, SHF, NDUFV2, FRY, PARD6A, IMMP1L, DNAJC4,
POLR2M, CITED1, SKOR1, SIKE1, RNU7-1, NPIPA1, RBM20, SLC11A1, LCT, NKAIN1, NPAS1, FGFR1OP2, TIGD2, GTF2F2, ATP6V0B, ZNF292, PARD3B, HMG20A, MTERF2, SPG21, CD72, CEBPG, SLC25A3, COXFA4L2, MDP1,
DGUOK, ZNF219, COP1, RBMXL1, LOC100129518, RFC3, ZNF575, HESX1, TPRN, SMO, FBL, KCNK7, IFNAR1, SORT1, NUDCD1, EGFL7, SCYL2, IGFLR1, LINC00526, CRYGS, TRPT1, GFPT1, KCMF1, LMOD1, ZFAND6,
ETV2, ZSWIM9, ADIPOR2, HIPK1, CCDC192, SPHAR, ENY2, NUFIP1, SLC24A5, BID, MSH4, TET3, PPCS, ITGAM, FOCAD, WDR31, LOC100506804, LOC100508329, LTK, SUMO1P3, CCDC91, TERF1, PLAA, DHRS13, FRMD3,
SAXO6, EBPL, MIR2277, MZT2A, FNDC3A, GPR75-ASB3, PCMTD1, DCPH1, FAM20B, SELENOP, GMFG, NUDT15, PRR19, ENO1-AS1, KDELR1, NDUFC1, MIR4701, LACC1, AKR1A1, CNOT6L, BNIP2, ZNF451, CELF3, FAM120B, STMN1,
EIF3J-DT, SRP14-DT, TMEM62, ZNF623, POLB, SLC41A3, TTC32, ACYP2, TOPORS, MDH1, SPCS2P4, MAPKAPK5-AS1, VEPH1, KAT7, RPL13AP5, SIN3A, ASB8, TXNDC12, SUGT1P3, HMGCL, BAIAP2-DT, USP33, LOC100630918, GARRE1, CTNNBIP1,
CRACD, CPEB3, MCM9, ZKSCAN2, GKAP1, C6orf120, TCEANC2, CACNB4, SMARCE1, DNAJC28, INO80D, USF3, SCP2, GPBP1L1, GNG4, RWDD2B, ADCK2, ASB3, ZXDA, SPATA6L, CDC5L, CPSF4L, ARL17A, IFT81, ZFP36,
REV1, LAMTOR5, TUBB1, MPPE1, WDFY2, GRIK5, IL10RB, ZBED6, PSMG2, MTMR6, TALDO1, MACROH2A2, ARB2A, MEGF9, KLHL9, OAZ2, C20orf204, SATL1, NSMCE3, MAK, SELENOF, SERGEF, LOC113230, FUBP1, RSBN1,
GMCL1, ATF6B, CCDC181, TMEM167B, LRRC14, NFYC, ATP8B5P, PRSS36, C2orf76, DRC1, PRX, CD302, TRAPPC11, PSPN, TMEM151A, SH3BGRL2, MITD1, TMPO, PNPLA2, LOC100507557, LOC100507634, KLHL42, KIAA1586, PKNOX1, LOC439994,
KDM2B, ZRANB2-AS1, MIR4680, H3-3A, TSEN15, TMEM129, CISD2, ZBTB12, HSDL2-AS1, TNK2-AS1, GEMIN8P4, MTF2, NAPA, PPM1L, HMGA1P8, OCIAD1, ATPAF1, MAN2A2, NLRC4, PKD1L3, RNGTT, SUSD5, UBE2D2, ZBTB5, LOC100335030,
BCKDHB, TMEM135, USP8, C12orf57, GNB1, SOCS5, TSTD3P, PPP1R27, MAN1A2, MRPL42, PLEKHG2, ERMARD, BPNT2, MOB3C, E2F3, CDCP2, LOC728024, LINC01003, C12orf76, MAN1B1-DT, SUGT1, KYAT1, RTN3, COMMD3, BRICD5,
PDE3B, ZNF565, ZNF252P-AS1, SERP1, APRG1, MBTD1, SOD1, SNORA13, EMILIN1, LINC01089, LOC100294341, SERINC4, DDX11-AS1, GFI1, SFT2D2, SEMA4G, HGD, PSIP1, PPM1M, CYB5R4, ERLEC1, BORCS5, DCXR, KIAA1614, SYNGR2,
PPP2R5A, THAP8, PCIF1, PTPN9, MEAF6, ZNF513, KIAA0232, POC1B, TNFSF13B, FAAP24
